Organism: Homo sapiens
Source: MSigDB 2026.2.Hs, Human Phenotype Ontology

Members (41):
KDM6B, GABRG2, FBXO28, GABRA1, CACNB4, EEF1A2, PTPMT1, IFT140, BAIAP2, CACNA1H, GRIN2A, ADGRG1, GRIN1, PLPBP, PUM1, ASAH1, FAM177A1, GABRB3, NHLRC1, RNU5B-1, LRRC7, FZR1, SATB2, KLHL20, JRK,
COL3A1, HNRNPC, BCKDK, DOT1L, ALDH4A1, WAC, ADNP, PPP2R5C, ALDH7A1, DYRK1A, PRMT7, HNRNPK, ALMS1, LAMB1, ARID2, DPM1

Gene set: HP_TYPICAL_ABSENCE_SEIZURE
Typical absence seizure. A typical absence seizure is a type of generalized non-motor (absence) seizure characterized by its sudden onset, interruption of ongoing activities, a blank stare, possibly a brief upward deviation of the eyes. Usually the patient will be unresponsive when spoken to. Duration is a few seconds to half a minute with very rapid recovery. Although not always available, an EEG would usually show 3 Hz generalized epileptiform discharges during the event. [HPO_CONTRIBUTOR:jalbers, PMID:28276060, PMID:28276062, PMID:28276064, PMID:6790275]
Exact source: HP:0011147
